Laryngeal Squamous Cell Carcinoma
Homo sapiens, Enrichr library DisGeNET

Set type: genes associated with a disease
Resource: https://www.disgenet.org

Genes (125):
ACHE, AHR, ANXA1, APAF1, AURKA, B2M, BCL2, BMI1, BRCA2, CADM1, CAMSAP1, CASP8, CCNB2, CCND1, CCND3, CCNG2, CD274, CD47, CDK1, CDK8, CDKN1A, CDKN2A, CDKN2B, CHD5, CKAP4,
CLDN11, COX5A, COX8A, CPOX, CRYAB, CTSB, CYCSP25, DAPK1, EGFR, ENTPD5, EOMES, EPHA7, EPHB6, ERBB2, ERGIC1, EZR, FADS1, FGFR1, FN1, FOXM1, FSCN1, GJA1, GORASP1, GPER1, GSTM1,
GSTT1, HK2, HLA-A, HOTAIR, HOXA9, HPSE, IGF2, ING1, ITPR2, KLK11, KLK4, MDM2, MIR126, MIR1290, MIR145, MIR155, MIR183, MIR195, MIR200C, MIR221, MIR27A, MIR296, MIR331, MIR34C, MIR452,
MIR503, MIR93, MLH1, MMP1, MMP10, MMP2, MMP9, MTAP, MTDH, MYCT1, NAT2, NFKB1, NRAS, PCDH17, PKD2, PLK2, POMC, PRPF31, PTEN, PTPRD, PXN, RELA, RPE65, SATB2, SEMA6A,
SERPINH1, SLC7A11, SLPI, SOCS1, SOX1, SOX2, SRY, STAT3, STC1, STC2, SYT1, TACSTD2, TIMP1, TIMP2, TNF, TNFRSF10B, TNFSF13, TP53, TP63, UVRAG, VCAN, WNK1, WT1, XRCC1, ZFX
